Organism: Homo sapiens
Source: MSigDB 2026.2.Hs, GO cellular component

Members (100):
PRPF6 SNRPB2 GEMIN2 SNRNP25 SF3A3 SNRPC SNRPG SNRPN ZMAT2 LSM5 SNU13 SNRPB SF3A1 ZMAT5 SF3B4 SNRNP70 DDX20 SMN2 SNIP1 AAR2 PRPF18 TSSC4 GEMIN6 SNRPD2 CLNS1A
SMN1 TAF12-DT PDCD7 SF3B5 SNRPGP15 LUC7L PRPF40B PRPF4 ZCRB1 SF3A2 STRAP USP39 PRPF8 MEPCE TXNL4A SNRNP48 GEMIN7 LSM1 SLU7 SNRPA1 SF3B1 PHF5A LUC7L2 LSM3 U2SURP
GEMIN5 SNRPD1 CD2BP2 BUD13 DDX23 SF3B2 LARP7 DDX39B SNRNP200 SART1 RBM42 FMR1 SNRNP35 GEMIN8 DDX46 RBMX2 LUC7L3 RNPC3 GEMIN4 SNRPD3 PRPF40A EFTUD2 SNRPE PRPF31 LSM6
TGS1 RN7SK SART3 ARFGEF1 LSM11 CENATAC WEE2-AS1 LSM2 HEXIM1 HTATSF1 SNRNP27 SNRPF SNRNP40 SF3B6 LSM4 PRPF3 TXNL4B PPIH ZRSR2 LSM8 LSM10 PRPF39 LSM7 SF3B3 SNRPA

Set: GOCC_SM_LIKE_PROTEIN_FAMILY_COMPLEX
Sm-like protein family complex
Exact source: GO:0120114
